Organism: Homo sapiens
Source: Rat Genome Database disease ontology annotations
Evidence codes: IAGP association of genotype and phenotype

Genes annotated directly (4):
- DES (desmin): IAGP from ClinVar PMID:14724127
- FREM1 (FRAS1 related extracellular matrix 1): IAGP from ClinVar PMID:25736269
- MET (MET proto-oncogene, receptor tyrosine kinase): IAGP from ClinVar PMID:14559814
- PAX3 (paired box 3): IAGP from ClinVar PMID:24033266

Disease: Diaphragmatic Hernia 1
Identifier: DOID:9005496
Parent terms: is a congenital diaphragmatic hernia
